hypertrophic cardiomyopathy 2
Homo sapiens, GenCC gene-disease validity submissions

Identifier: MONDO:0007266

Genes (1):
- TNNT2 (troponin T2, cardiac type): definitive (autosomal dominant, Ambry Genetics); strong (autosomal dominant, Labcorp Genetics (formerly Invitae)) PMID:7981753 PMID:8205619; definitive (autosomal dominant, G2P) PMID:7898523 PMID:8205619
